# Schizotypal Personality Disorder

Organism: Homo sapiens
Source: Harmonizome dataset HuGE Navigator Gene-Phenotype Associations
Set type: phenotype
Association: gene-phenotype associations by automated GWAS curation
Measurement: genetic association by text-mining

A personality disorder that involves a need for social isolation, anxiety in social situations, odd behavior and thinking, and often unconventional beliefs. (Human Disease Ontology, DOID_10646)

Genes (53):
- CHST1 (carbohydrate sulfotransferase 1)
- CACNA1C (calcium voltage-gated channel subunit alpha1 C)
- GPM6A (glycoprotein M6A)
- FGFR1 (fibroblast growth factor receptor 1)
- NOS1 (nitric oxide synthase 1)
- DAOA (D-amino acid oxidase activator)
- DISC1 (DISC1 scaffold protein)
- LRRTM1 (leucine rich repeat transmembrane neuronal 1)
- DRD1 (dopamine receptor D1)
- DAO (D-amino acid oxidase)
- RGS4 (regulator of G protein signaling 4)
- BDNF (brain derived neurotrophic factor)
- ARHGAP32 (Rho GTPase activating protein 32)
- CNR1 (cannabinoid receptor 1)
- DTNBP1 (dystrobrevin binding protein 1)
- DRD2 (dopamine receptor D2)
- ZNF804A (zinc finger protein 804A)
- FKBP5 (FKBP prolyl isomerase 5)
- EHMT2 (euchromatic histone lysine methyltransferase 2)
- GABRA6 (gamma-aminobutyric acid type A receptor subunit alpha6)
- FGF2 (fibroblast growth factor 2)
- TBX1 (T-box transcription factor 1)
- DRD4 (dopamine receptor D4)
- CHRM3 (cholinergic receptor muscarinic 3)
- PIP4K2A (phosphatidylinositol-5-phosphate 4-kinase type 2 alpha)
- SLC6A4 (solute carrier family 6 member 4)
- PRODH (proline dehydrogenase 1)
- NQO1 (NAD(P)H quinone dehydrogenase 1)
- PPP1R1B (protein phosphatase 1 regulatory inhibitor subunit 1B)
- SLC18A2 (solute carrier family 18 member A2)
- CHST2 (carbohydrate sulfotransferase 2)
- MTHFR (methylenetetrahydrofolate reductase)
- NPY (neuropeptide Y)
- ANKK1 (ankyrin repeat and kinase domain containing 1)
- AKT1 (AKT serine/threonine kinase 1)
- P2RX7 (purinergic receptor P2X 7)
- EHMT1 (euchromatic histone lysine methyltransferase 1)
- NRG1 (neuregulin 1)
- ROBO1 (roundabout guidance receptor 1)
- ADRA2C (adrenoceptor alpha 2C)
- SLC6A3 (solute carrier family 6 member 3)
- GAD1 (glutamate decarboxylase 1)
- GRM3 (glutamate metabotropic receptor 3)
- COMT (catechol-O-methyltransferase)
- PRDM2 (PR/SET domain 2)
- RGS2 (regulator of G protein signaling 2)
- MTRR (5-methyltetrahydrofolate-homocysteine methyltransferase reductase)
- DRD3 (dopamine receptor D3)
- DNMT3B (DNA methyltransferase 3 beta)
- MTR (5-methyltetrahydrofolate-homocysteine methyltransferase)
- ACE (angiotensin I converting enzyme)
- HTR2A (5-hydroxytryptamine receptor 2A)
- MAOA (monoamine oxidase A)
